microRNA set: syndecan binding (GO:0045545)
Species: Homo sapiens
Database: miEAA, GO Annotations indirect mature

microRNAs (116):
hsa-miR-20b-3p hsa-miR-216b-3p hsa-miR-513a-3p hsa-miR-6832-5p hsa-miR-4695-3p hsa-miR-5001-3p hsa-miR-6727-3p hsa-miR-1909-3p hsa-miR-3161 hsa-miR-4709-3p hsa-miR-6776-5p hsa-miR-3940-5p hsa-miR-3714 hsa-miR-6836-5p hsa-miR-4703-5p hsa-miR-6836-3p hsa-miR-6754-5p hsa-miR-183-5p hsa-miR-6831-3p hsa-miR-6720-5p hsa-miR-23b-5p hsa-miR-4772-3p hsa-miR-30a-5p hsa-miR-324-3p hsa-miR-548c-3p
hsa-miR-885-5p hsa-miR-8077 hsa-miR-4279 hsa-miR-6783-3p hsa-miR-3942-5p hsa-miR-26a-5p hsa-miR-6852-5p hsa-miR-3681-5p hsa-miR-100-3p hsa-miR-3606-3p hsa-miR-4732-5p hsa-miR-4465 hsa-miR-1297 hsa-miR-1913 hsa-miR-542-3p hsa-miR-4284 hsa-miR-190a-3p hsa-miR-4270 hsa-miR-508-5p hsa-miR-218-5p hsa-miR-4722-3p hsa-miR-6132 hsa-miR-5197-3p hsa-miR-4638-5p hsa-miR-21-5p
hsa-miR-3119 hsa-miR-23a-5p hsa-miR-660-3p hsa-miR-4507 hsa-miR-3686 hsa-miR-1304-3p hsa-miR-4652-3p hsa-miR-5699-5p hsa-miR-6890-3p hsa-miR-548an hsa-miR-6849-3p hsa-miR-891a-3p hsa-miR-3137 hsa-miR-6778-3p hsa-miR-766-3p hsa-miR-944 hsa-miR-376b-5p hsa-miR-1307-3p hsa-miR-6722-3p hsa-miR-4758-3p hsa-miR-6742-3p hsa-miR-6736-5p hsa-miR-6736-3p hsa-miR-1258 hsa-miR-6791-3p
hsa-miR-26b-5p hsa-miR-6787-3p hsa-miR-103a-3p hsa-miR-1261 hsa-miR-7153-3p hsa-miR-3189-5p hsa-miR-6829-3p hsa-miR-186-5p hsa-miR-558 hsa-miR-6741-3p hsa-miR-335-5p hsa-miR-6811-5p hsa-miR-144-3p hsa-miR-6839-3p hsa-miR-587 hsa-miR-1262 hsa-miR-6747-3p hsa-miR-376c-5p hsa-miR-629-5p hsa-miR-155-5p hsa-miR-4714-3p hsa-miR-4743-3p hsa-miR-1976 hsa-miR-5571-5p hsa-miR-513c-3p
hsa-miR-939-3p hsa-miR-3185 hsa-miR-511-3p hsa-miR-6511b-5p hsa-miR-4536-5p hsa-miR-5697 hsa-miR-6512-3p hsa-miR-4645-3p hsa-miR-496 hsa-miR-3133 hsa-miR-6849-5p hsa-miR-5011-5p hsa-miR-4441 hsa-miR-4701-3p hsa-miR-216a-5p hsa-miR-1343-3p
